InterPro Predicted Protein Domain Annotations
Organism: Homo sapiens
Source: Harmonizome
Protein domains predicted for gene products based on sequence similarity to known domain signatures

RNA polymerase Rpb2, domain 5: POLR1B, POLR2B, POLR3B
Interleukin-31: IL31
Lysophospholipase patatin, conserved site: PNPLA6
Solute carrier family 23 member 2: SLC23A2
INO80 complex subunit B-like conserved region: INO80B
Kinesin-like protein KIF20B: KIF20B
Solute carrier family 26 member 2: SLC26A2
Membrane dipeptidase, active site: DPEP1, DPEP2, DPEP3
Interleukin-26: IL26
BCP1 family: BCCIP
Pirin, N-terminal domain: PIR
Cytochrome P450, cholesterol 7-alpha-monooxygenase-type: CYP39A1, CYP7A1, CYP7B1, CYP8B1, PTGIS
Translation initiation factor 3, N-terminal: MTIF3
L-asparaginase, C-terminal domain: ASPG
Methyltransferase-related: RRP8
Low temperature viability protein: LTV1
KCNMB2, ball/chain domain: KCNMB2
A1 cistron-splicing factor, AAR2: AAR2
Glycine receptor beta: GLRB
Syntaxin-19: STX19
Tyrosine/nicotianamine aminotransferase: TAT
Nse4/EID family: EID3, NSMCE4A
Endonuclease III-like, iron-sulphur cluster loop motif: MUTYH, NTHL1
WASH complex subunit 7, N-terminal: WASHC4
CCAAT-binding factor, conserved site: NFYA
HD domain: HDDC2, SAMHD1
Ribosomal protein L32e: RPL32
Ribosomal protein L19/L19e, domain 3: RPL19
TMEM192 family: TMEM192
Gamma-aminobutyric-acid A receptor, gamma 3 subunit: GABRG3
